Organism: Mus musculus
Source: Gene Ontology annotations
Aspect: biological process
Evidence codes: IDA direct assay; IEA electronic annotation; IMP mutant phenotype; ISO sequence orthology

Genes annotated directly (6):
- Guca1a (guanylate cyclase activator 1a (retina)): involved in, IEA
- Slc24a2 (solute carrier family 24 (sodium/potassium/calcium exchanger), member 2): involved in, IMP PMID:27580676; IMP (causally upstream of phototransduction; part of cellular response to high light intensity) PMID:28650316
- Rgs9bp (regulator of G-protein signalling 9 binding protein): involved in, IEA; ISO
- Slc24a4 (solute carrier family 24 (sodium/potassium/calcium exchanger), member 4): involved in, IMP (causally upstream of phototransduction; occurs in cone photoreceptor outer segment; part of cellular response to high light intensity) PMID:28650316
- Rgs9 (regulator of G-protein signaling 9): involved in, IDA PMID:11262419; ISO
- Grk1 (G protein-coupled receptor kinase 1): involved in, ISO

GO term: photoresponse recovery
The processes required for a photoreceptor to recover, following light activation, so that it can respond to a subsequent light stimulus. Photoreceptor recovery requires the shutoff of active participants in the phototransduction cascade, including the visual pigment and downstream signal transducers.
Identifier: GO:0036368
Parent terms: is a response to light stimulus
